Organism: Homo sapiens
Source: Human Phenotype Ontology gene annotations
Further genes annotated only to more specific terms: 1759

Genes with this phenotype in their diseases (71):
- ADA2 (adenosine deaminase 2): Diamond-Blackfan anemia (ORPHA:124, occasional)
- ARHGAP31 (Rho GTPase activating protein 31): Adams-Oliver syndrome (ORPHA:974, very frequent)
- ARL6IP6 (ARF like GTPase 6 interacting protein 6): Cutis marmorata telangiectatica congenita (ORPHA:1556, very frequent)
- BRCA1 (BRCA1 DNA repair associated): Fanconi anemia (ORPHA:84, very frequent)
- BRCA2 (BRCA2 DNA repair associated): Fanconi anemia (ORPHA:84, very frequent)
- BRIP1 (BRCA1 interacting DNA helicase 1): Fanconi anemia (ORPHA:84, very frequent)
- BUB1 (BUB1 mitotic checkpoint serine/threonine kinase): Mosaic variegated aneuploidy syndrome (ORPHA:1052, occasional)
- BUB1B (BUB1 mitotic checkpoint serine/threonine kinase B): Mosaic variegated aneuploidy syndrome (ORPHA:1052, occasional)
- BUB3 (BUB3 mitotic checkpoint protein): Mosaic variegated aneuploidy syndrome (ORPHA:1052, occasional)
- CEP126 (centrosomal protein 126): Monomelic amyotrophy (ORPHA:65684, very frequent)
- CEP57 (centrosomal protein 57): Mosaic variegated aneuploidy syndrome (ORPHA:1052, occasional)
- CPLANE1 (ciliogenesis and planar polarity effector complex subunit 1): Monomelic amyotrophy (ORPHA:65684, very frequent)
- DLL4 (delta like canonical Notch ligand 4): Adams-Oliver syndrome (ORPHA:974, very frequent)
- DOCK6 (dedicator of cytokinesis 6): Adams-Oliver syndrome (ORPHA:974, very frequent)
- EOGT (EGF domain specific O-linked N-acetylglucosamine transferase): Adams-Oliver syndrome (ORPHA:974, very frequent)
- ERCC4 (ERCC excision repair 4, endonuclease catalytic subunit): Fanconi anemia (ORPHA:84, very frequent)
- ESCO2 (establishment of sister chromatid cohesion N-acetyltransferase 2): Roberts syndrome (ORPHA:3103, very frequent)
- FAAP100 (FA core complex associated protein 100): Fanconi anemia (ORPHA:84, very frequent)
- FANCA (FA complementation group A): Fanconi anemia (ORPHA:84, very frequent)
- FANCB (FA complementation group B): Fanconi anemia (ORPHA:84, very frequent)
- FANCC (FA complementation group C): Fanconi anemia (ORPHA:84, very frequent)
- FANCD2 (FA complementation group D2): Fanconi anemia (ORPHA:84, very frequent)
- FANCE (FA complementation group E): Fanconi anemia (ORPHA:84, very frequent)
- FANCF (FA complementation group F): Fanconi anemia (ORPHA:84, very frequent)
- FANCG (FA complementation group G): Fanconi anemia (ORPHA:84, very frequent)
- FANCI (FA complementation group I): Fanconi anemia (ORPHA:84, very frequent)
- FANCL (FA complementation group L): Fanconi anemia (ORPHA:84, very frequent)
- FANCM (FA complementation group M): Fanconi anemia (ORPHA:84, very frequent)
- GATA1 (GATA binding protein 1): Diamond-Blackfan anemia (ORPHA:124, occasional)
- GLMN (glomulin): Glomuvenous malformation (ORPHA:83454, occasional)
- GNA11 (G protein subunit alpha 11): Cutis marmorata telangiectatica congenita (ORPHA:1556, very frequent)
- GNAQ (G protein subunit alpha q): Familial multiple nevi flammei (ORPHA:624, occasional)
- HEATR3 (HEAT repeat containing 3): Diamond-Blackfan anemia (ORPHA:124, occasional)
- MAD2L2 (mitotic arrest deficient 2 like 2): Fanconi anemia (ORPHA:84, very frequent)
- NOTCH1 (notch receptor 1): Adams-Oliver syndrome (ORPHA:974, very frequent)
- PALB2 (partner and localizer of BRCA2): Fanconi anemia (ORPHA:84, very frequent)
- PAX3 (paired box 3): Waardenburg syndrome type 3 (ORPHA:896, very frequent)
- RAD51 (RAD51 recombinase): Fanconi anemia (ORPHA:84, very frequent)
- RAD51C (RAD51 paralog C): Fanconi anemia (ORPHA:84, very frequent)
- RASA1 (RAS p21 protein activator 1): Parkes Weber syndrome (ORPHA:90307, occasional)
- RBPJ (recombination signal binding protein for immunoglobulin kappa J region): Adams-Oliver syndrome (ORPHA:974, very frequent)
- RFWD3 (ring finger and WD repeat domain 3): Fanconi anemia (ORPHA:84, very frequent)
- RPL11 (ribosomal protein L11): Diamond-Blackfan anemia (ORPHA:124, occasional)
- RPL15 (ribosomal protein L15): Diamond-Blackfan anemia (ORPHA:124, occasional)
- RPL18 (ribosomal protein L18): Diamond-Blackfan anemia (ORPHA:124, occasional)
- RPL26 (ribosomal protein L26): Diamond-Blackfan anemia (ORPHA:124, occasional)
- RPL27 (ribosomal protein L27): Diamond-Blackfan anemia (ORPHA:124, occasional)
- RPL31 (ribosomal protein L31): Diamond-Blackfan anemia (ORPHA:124, occasional)
- RPL35 (ribosomal protein L35): Diamond-Blackfan anemia (ORPHA:124, occasional)
- RPL35A (ribosomal protein L35a): Diamond-Blackfan anemia (ORPHA:124, occasional)
- RPL5 (ribosomal protein L5): Diamond-Blackfan anemia (ORPHA:124, occasional)
- RPL8 (ribosomal protein L8): Diamond-Blackfan anemia (ORPHA:124, occasional)
- RPL9 (ribosomal protein L9): Diamond-Blackfan anemia (ORPHA:124, occasional)
- RPS10 (ribosomal protein S10): Diamond-Blackfan anemia (ORPHA:124, occasional)
- RPS15A (ribosomal protein S15a): Diamond-Blackfan anemia (ORPHA:124, occasional)
- RPS17 (ribosomal protein S17): Diamond-Blackfan anemia (ORPHA:124, occasional)
- RPS19 (ribosomal protein S19): Diamond-Blackfan anemia (ORPHA:124, occasional)
- RPS20 (ribosomal protein S20): Diamond-Blackfan anemia (ORPHA:124, occasional)
- RPS24 (ribosomal protein S24): Diamond-Blackfan anemia (ORPHA:124, occasional)
- RPS26 (ribosomal protein S26): Diamond-Blackfan anemia (ORPHA:124, occasional)
- RPS27 (ribosomal protein S27): Diamond-Blackfan anemia (ORPHA:124, occasional)
- RPS28 (ribosomal protein S28): Diamond-Blackfan anemia (ORPHA:124, occasional)
- RPS29 (ribosomal protein S29): Diamond-Blackfan anemia (ORPHA:124, occasional)
- RPS7 (ribosomal protein S7): Diamond-Blackfan anemia (ORPHA:124, occasional)
- SLX4 (SLX4 structure-specific endonuclease subunit): Fanconi anemia (ORPHA:84, very frequent)
- SMOC1 (SPARC related modular calcium binding 1): Microphthalmia with limb anomalies (ORPHA:1106, very frequent)
- STAG1 (STAG1 cohesin complex component): STAG1-related intellectual disability-facial dysmorphism-gastroesophageal reflux syndrome (ORPHA:502434, occasional)
- TRIP13 (thyroid hormone receptor interactor 13): Mosaic variegated aneuploidy syndrome (ORPHA:1052, occasional)
- TSR2 (TSR2 ribosome maturation factor): Diamond-Blackfan anemia (ORPHA:124, occasional)
- UBE2T (ubiquitin conjugating enzyme E2 T): Fanconi anemia (ORPHA:84, very frequent)
- XRCC2 (X-ray repair cross complementing 2): Fanconi anemia (ORPHA:84, very frequent)

Phenotype: Abnormality of the upper limb
An abnormality of the arm.
Identifier: HP:0002817
Synonyms: Abnormality of the arm
Parent terms: is a Abnormality of limbs
Child terms with annotated genes: Abnormality of the hand (1677); Abnormality of the musculature of the upper limbs (302); Abnormality of the upper arm (16); Abnormal forearm morphology (247); Abnormal upper limb epiphysis morphology (67); Bowing of the arm (47); Aplasia/hypoplasia involving bones of the upper limbs (603); Duplication of bones involving the upper extremities (236); Anomaly of the upper limb diaphyses (4); Abnormal upper limb metaphysis morphology (18); Abnormality of upper limb joint (596); Hypertrophy of the upper limb (2); Areflexia of upper limbs (11); Hyporeflexia of upper limbs (15); Abnormal arm span (12); Abnormal upper limb bone morphology (480); Upper limb asymmetry (16); Transverse terminal upper limb defect (22)
